larval Dh44 neuron of ventral nerve cord
Drosophila melanogaster, Alliance of Genome Resources curated wild-type expression

DH44-expressing neuron with a cell body located in the larval ventral nerve cord. These neurons are more abundant in the larva and pupa than the adult.

Identifier: FBbt:00047134
Parent terms: is a Dh44 neuron; is a larval neurosecretory neuron; is a larval peptidergic neuron; is a larval CNS neuron

Genes expressed here (1):
- Dh44 (Diuretic hormone 44): (third instar larval stage, in situ reporter) PMID:26896569; (pharate adult stage P8, in situ reporter) PMID:26896569; 4 more
